Gene set: B CELL DOWN ANERGY
Species: Homo sapiens
Database: SignatureDB (Staudt laboratory)

Genes (6):
ACP5, EVI2B, FES, HCK, IFI30, VIM
